Transcription factor: ZNF366 (zinc finger protein 366)
Species: Homo sapiens
Database: ChEA3 tissue library, innate immunity
Content: genes co-expressed with the factor in samples of this tissue

Co-expressed genes (300):
NAAA, TTC9C, GSTM4, ITPRIPL1, PARM1, C10orf105, BAP1, SUOX, PARS2, SPN, RRP1B, WDFY4, TCAF1P1, AKAP5, MID2, TBX19, RBMS2, FAM197Y7, FGD2, ALOX15, KYAT1, GABRB1, AC009133.22, RPS3AP32, RPL31P9,
AC087392.1, BLTP2, COX6CP6, AC019185.3, RP11-388E23.3, RPL23AP30, BX072566.1, DUX4L33, KRTAP13-6P, RP11-87N24.1, DDI1, CENPUP2, IQCF5, CLEC10A, REXO1L2P, TRPV2, ATP5MC1P5, SNRPEP3, CTC-224D3.1, RP11-347C12.8, OR2Y1, FGL2, TIFAB, KIAA1671, RP11-609L3.2,
CTB-167G5.3, GPR146, RPL30P15, SNHG33, IL5, CD1E, FFAR4, PHKA1P1, RPL7AP60, HOMER2, BNIP3P5, DUOX2, CD1C, TMEM45B, NPR1, RP11-1348G14.7, RP11-109N23.5, GNMT, DUOXA2, PTPRO, TRPV1, HPS5, PSG4, RPL23AP55, CKMT2,
RPL23AP46, ABCC8, RBPMSLP, AC004985.12, SLC30A4, RP11-213G2.5, LSP1, SLC27A3, RP11-767L7.1, RPS3AP54, RP11-178C3.6, RP11-132A1.6, CTNNAL1, CD1B, HINT1P1, ITIH6, FURIN, RP11-46I8.1, C1orf115, SLC25A5P7, SERINC4, NIPAL1, RP11-481E4.1, NME6, ZNF85,
KCNK6, QPCT, AC009517.2, CD1A, MAN1C1, VDAC2P3, AC073476.1, RPL10AP1, RP11-700F16.2, RP11-472I20.5, ARMC6, SLC9A7, MESP2, IFIT6P, BOLL, RP11-244H3.4, PRAG1, DNASE1L3, ERICH6B, FBXW9, CRIP3, SLC9A5, DENND1B, COL6A4P1, CTD-2651B20.4,
RP11-553E24.1, SPINT2, OR6K1P, SPDYE8, PPM1F, RSPH3, PPP1R3G, ESPNL, SDHA, CLEC20A, RP11-10G12.2, B3GNT6, H1-7, AC004158.1, LIPA, C2CD2, RPL21P66, MTND2P23, RNASEL, RPL7P34, SCIMP, FOXQ1, ANXA11, SUSD3, THEMIS3P,
ABC14-864958H18.2, NTAQ1, TACSTD2, RPL23AP18, LHCGR, EVL, FA2H, MAP4K2, XKR3, CPN1, QPRT, RP11-62J1.3, ZNF2, CD74, RP5-850E9.3, FKBP1B, HLA-DPA1, DPP9, ZDHHC13, APOL4, TAL1, UBE2D3P1, ZNF641, RP1-130H16.18, HRH4,
GRAMD2A, SUFU, POLR3DP1, VCL, YES1P1, TAPT1, GPR20, DGKA, CLIC2, RPLP1P11, BTF3P9, RAB8A, DHRS11, SHPK, AL513122.2, ZNF737, DUOX1, IL1RAP, RP11-555H23.1, AC104532.2, PTGDR2, FBXO42, ELMO1, CCNB3, GOT2P2,
GPD1L, RP11-412B14.2, PITPNM1, C11orf21, ADAM12, POLR2J2, AQP3, CYP2S1, GSTT1, RPS24P13, RFXAP, ZHX1-C8orf76, CHTF8P1, CLYBL, TRIM15, HYAL3, RPS7P12, UNC119, CLDN1, BIN2P1, TTLL6, HNRNPA1P51, CXCR2P1, TMEM143, PALD1,
MRS2, RP1-7G5.5, TGDS, CSGALNACT1, MRTFA, SPINT1, CARD9, COMMD2, CISH, CFAP68, PRPS1, SLC25A29, AC007016.3, OGFOD2, MYL6P3, MED8, MOCOS, NDRG2, CDR2L, EMB, RPL7P42, ZNF708, ZNF398, RP13-39P12.2, HACD2,
HR, MFSD6, GALNT18, FCER1A, FCHO1, NPAT, RP11-191A15.1, GPAT3, EEF1GP8, CTTNBP2, CD200R1, AKR1B10, NPM1P4, TK2, RP11-810O3.2, ZNF764, HSPD1P6, CABIN1, GASK1A, SPATA20, AP001052.1, LPCAT4, ELF5, DUXAP2, TMEM273,
PIP4P2, HCCS, SNX20, HAGH, RRS1, PSG6, RP4-620F22.3, NUDT19P3, RP5-875O13.6, NAGA, MAOA, RPL7P60, PNPLA3, LCP1, TOR3A, SLC12A9, GOT2, CREBL2, ZNF781, RP11-63K6.1, HSPA8P15, RP11-77G22.2, TPM3P6, KRT8P24, NAGPA
